# Sertraline

Organism: Homo sapiens
Source: Harmonizome dataset CTD Gene-Chemical Interactions
Set type: chemical
Association: gene-chemical associations by manual literature curation
Measurement: association by literature curation

A member of the class of tetralins that is tetralin which is substituted at positions 1 and 4 by a methylamino and a 3,4-dichlorophenyl group, respectively (the S,S diastereoisomer). A selective serotonin-reuptake inhibitor (SSRI), it is administered orally as the hydrochloride salt as an antidepressant for the treatment of depression, obsessive-compulsive disorder, panic disorder and post-traumatic stress disorder. (Chemical Entities of Biological Interest Ontology, CHEBI_9123)

Genes (43):
MAPK8, MCL1, MAOB, DNAJC5, EIF2AK3, SLC6A4, VCAM1, PECAM1, CYP2C9, CYP3A4, CASP3, SELE, IRS1, DBH, MAOA, JUN, PPBP, CYP2B6, SELP, ATF4, BCL2, CASP7, PTGS2, CAT, RPS6KB1,
HSPA8, CYP2C19, CYP2D6, STAT3, AKT1, DDIT3, BDNF, MAPK3, EIF2S1, TPH2, MAPK1, ABCB1, INS, PF4, TNF, CASP9, CASP4, UGT2B7

Link: http://ctdbase.org/detail.go?type=chem&acc=D020280
